Disease: Junctional Epidermolysis Bullosa 7, with Interstitial Lung Disease and Nephrotic Syndrome
Species: Homo sapiens
Database: Rat Genome Database disease ontology annotations
Description: An autosomal recessive multiorgan disorder that includes congenital interstitial lung disease, nephrotic syndrome, and epidermolysis bullosa. Caused by homozygous mutation in the ITGA3 gene on chromosome 17q21.
Identifier: DOID:9006333
Synonyms: ILNEB; interstitial lung disease, nephrotic syndrome, and congenital epidermolysis bullosa; ITGA3-RELATED CONDITION; JEB7
Parent terms: is a nephrotic syndrome; is a interstitial lung disease; is a junctional epidermolysis bullosa
Evidence codes: IAGP association of genotype and phenotype

Genes annotated directly (1):
- ITGA3 (integrin subunit alpha 3): IAGP from ClinVar; IAGP from OMIM; IAGP from ClinVar PMID:16199547; 4 more
